Organism: Homo sapiens
Source: Harmonizome dataset ENCODE Transcription Factor Targets (part 3 of 4)
Set type: transcription factor
Association: target gene-transcription factor associations by binding of transcription factor near transcription start site of gene
Measurement: transcription factor DNA-binding by ChIP-seq

Genes, continued:
FLNA, FLNB, FLNC, FLOT1, FLOT2, FLRT1, FLRT2, FLRT3, FLT1, FLT3, FLT3LG, FLT4, FLVCR1, FLVCR1-DT, FLVCR2, FLYWCH1, FLYWCH2, FMC1, FMN1, FMN2, FMNL1, FMNL2, FMNL3, FMO1, FMO2,
FMO3, FMO4, FMO5, FMO6P, FMO9P, FMOD, FMR1, FMR1-AS1, FMR1NB, FN1, FN3K, FN3KRP, FNBP1, FNBP1L, FNBP4, FNDC1, FNDC10, FNDC11, FNDC3A, FNDC3B, FNDC4, FNDC5, FNDC7, FNDC8, FNDC9,
FNIP1, FNIP2, FNTA, FNTB, FOCAD, FOLH1, FOLH1B, FOLR1, FOLR2, FOLR3, FOS, FOSB, FOSL1, FOSL2, FOXA1, FOXA2, FOXA3, FOXB1, FOXB2, FOXC1, FOXC2, FOXD1, FOXD2, FOXD3, FOXD4,
FOXD4L1, FOXD4L3, FOXD4L4, FOXD4L5, FOXD4L6, FOXE1, FOXE3, FOXF1, FOXF2, FOXG1, FOXH1, FOXI1, FOXI2, FOXI3, FOXJ1, FOXJ2, FOXJ3, FOXK1, FOXK2, FOXL1, FOXL2, FOXL2NB, FOXM1, FOXN1, FOXN2,
FOXN3, FOXN4, FOXO1, FOXO3, FOXO3B, FOXO4, FOXO6, FOXP1, FOXP2, FOXP3, FOXP4, FOXQ1, FOXR1, FOXR2, FOXRED1, FOXRED2, FOXS1, FPGS, FPGT, FPGT-TNNI3K, FPR1, FPR2, FPR3, FRA10AC1, FRAS1,
FRAT1, FRAT2, FREM1, FREM2, FREY1, FRG1, FRG1BP, FRG2, FRG2B, FRG2C, FRK, FRMD3, FRMD4A, FRMD4B, FRMD5, FRMD6, FRMD6-AS1, FRMD8, FRMD8P1, FRMPD1, FRMPD2, FRMPD4, FRRS1, FRRS1L, FRS2,
FRS3, FRY, FRYL, FRZB, FSAF1, FSBP, FSCB, FSCN1, FSCN2, FSCN3, FSD1, FSD1L, FSD2, FSIP1, FSIP2, FST, FSTL1, FSTL3, FSTL4, FSTL5, FTCD, FTCDNL1, FTH1, FTH1P3, FTHL17,
FTL, FTLP10, FTMT, FTO, FTSJ1, FTSJ3, FTX, FUBP1, FUBP3, FUCA1, FUCA2, FUNDC1, FUNDC2, FUOM, FURIN, FUS, FUT1, FUT2, FUT3, FUT4, FUT5, FUT6, FUT7, FUT8, FUT9,
FUZ, FXN, FXR1, FXR2, FXYD1, FXYD2, FXYD3, FXYD4, FXYD5, FXYD6, FXYD6-FXYD2, FXYD7, FYB1, FYB2, FYCO1, FYN, FYTTD1, FZD1, FZD10, FZD2, FZD3, FZD4, FZD5, FZD6, FZD7,
FZD8, FZD9, FZR1, G0S2, G2E3, G3BP1, G3BP2, G6PC1, G6PC3, G6PD, GAA, GAB1, GAB2, GAB3, GABARAP, GABARAPL1, GABARAPL2, GABBR1, GABBR2, GABPA, GABPB1, GABPB1-IT1, GABPB2, GABRA1, GABRA2,
GABRA3, GABRA4, GABRA5, GABRA6, GABRB1, GABRB2, GABRB3, GABRD, GABRE, GABRG1, GABRG2, GABRG3, GABRP, GABRQ, GABRR2, GAD1, GAD2, GADD45A, GADD45B, GADD45G, GADD45GIP1, GAGE1, GAGE10, GAGE12B, GAGE12C,
GAGE12D, GAGE12E, GAGE12G, GAGE12H, GAGE12I, GAGE12J, GAGE6, GAK, GAL, GAL3ST1, GAL3ST2, GAL3ST3, GAL3ST4, GALC, GALE, GALK1, GALK2, GALM, GALNS, GALNT1, GALNT10, GALNT11, GALNT12, GALNT13, GALNT14,
GALNT15, GALNT16, GALNT18, GALNT2, GALNT3, GALNT4, GALNT5, GALNT6, GALNT7, GALNT8, GALNT9, GALNTL5, GALNTL6, GALP, GALR1, GALR2, GALR3, GALT, GAMT, GAN, GANAB, GANC, GAP43, GAPDH, GAPDHS,
GAPVD1, GAR1, GAREM1, GAREM2, GARIN1A, GARIN1B, GARIN2, GARIN3, GARIN4, GARIN5A, GARIN5B, GARIN6, GARNL3, GARRE1, GARS1, GART, GAS1, GAS2, GAS2L1, GAS2L2, GAS2L3, GAS5, GAS6, GAS7, GAS8-AS1,
GASK1A, GASK1B, GATA1, GATA2, GATA3, GATA4, GATA5, GATA6, GATAD1, GATAD2A, GATAD2B, GATB, GATC, GATD3, GATM, GBA1, GBA1LP, GBA2, GBA3, GBE1, GBF1, GBGT1, GBP1, GBP1P1, GBP2,
GBP3, GBP4, GBP5, GBP6, GBP7, GBX1, GBX2, GC, GCA, GCAT, GCC1, GCC2, GCDH, GCFC2, GCGR, GCH1, GCHFR, GCK, GCKR, GCLC, GCLM, GCM1, GCM2, GCN1, GCNA,
GCNT1, GCNT2, GCNT3, GCNT4, GCNT7, GCOM1, GCSAM, GCSAML, GCSH, GDA, GDAP1, GDAP1L1, GDAP2, GDE1, GDF1, GDF10, GDF11, GDF15, GDF2, GDF3, GDF5, GDF6, GDF7, GDF9, GDI1,
GDI2, GDNF, GDPD1, GDPD2, GDPD3, GDPD4, GDPD5, GDPGP1, GEM, GEMIN2, GEMIN4, GEMIN5, GEMIN6, GEMIN7, GEMIN8, GEMIN8P4, GEN1, GET3, GET4, GFAP, GFER, GFI1, GFI1B, GFM1, GFM2,
GFOD1, GFOD2, GFPT1, GFPT2, GFRA1, GFRA2, GFRA3, GFRA4, GFY, GGA1, GGA2, GGA3, GGACT, GGCT, GGCX, GGH, GGN, GGNBP1, GGNBP2, GGPS1, GGT1, GGT5, GGT6, GGT7, GGTA1P,
GH1, GHDC, GHITM, GHR, GHRH, GHRHR, GHRL, GHRLOS, GHSR, GID4, GID8, GIGYF1, GIGYF2, GIMAP1, GIMAP1-GIMAP5, GIMAP2, GIMAP3P, GIMAP4, GIMAP5, GIMAP6, GIMAP7, GIMAP8, GIN1, GINM1, GINS1,
GINS2, GINS3, GINS4, GIP, GIPC1, GIPC2, GIPC3, GIPR, GIT1, GIT2, GJA1, GJA10, GJA3, GJA4, GJA5, GJA9, GJA9-MYCBP, GJB1, GJB2, GJB3, GJB4, GJB5, GJB6, GJB7, GJC1,
GJC2, GJC3, GJD2, GJD3, GK, GK2, GK3, GK5, GKAP1, GKN1, GLA, GLB1, GLB1L, GLB1L2, GLB1L3, GLCCI1, GLCE, GLDC, GLDN, GLE1, GLG1, GLI1, GLI2, GLI3, GLI4,
GLIPR1, GLIPR1L1, GLIPR1L2, GLIPR2, GLIS1, GLIS2, GLIS3, GLIS3-AS1, GLMN, GLMP, GLO1, GLOD4, GLOD5, GLP1R, GLP2R, GLRA1, GLRA2, GLRA3, GLRA4, GLRB, GLRX, GLRX2, GLRX3, GLRX5, GLS,
GLS2, GLT1D1, GLT6D1, GLT8D1, GLT8D2, GLTP, GLTPD2, GLUD1, GLUD2, GLUL, GLYAT, GLYATL1, GLYATL2, GLYATL3, GLYCAM1, GLYCTK, GLYR1, GM2A, GMCL1, GMCL2, GMDS, GMEB1, GMEB2, GMFB, GMFG,
GMIP, GML, GMNC, GMNN, GMPPA, GMPPB, GMPR, GMPR2, GMPS, GNA11, GNA12, GNA13, GNA14, GNA15, GNAI1, GNAI2, GNAI3, GNAL, GNAO1, GNAQ, GNAS, GNAS-AS1, GNAT1, GNAT2, GNAT3,
GNAZ, GNB1, GNB1L, GNB2, GNB3, GNB4, GNB5, GNE, GNG10, GNG11, GNG12, GNG13, GNG2, GNG3, GNG4, GNG5, GNG7, GNG8, GNGT2, GNL1, GNL2, GNL3, GNL3L, GNMT, GNPAT,
GNPDA1, GNPDA2, GNPNAT1, GNPTAB, GNPTG, GNRH1, GNRH2, GNRHR, GNRHR2, GNS, GOLGA1, GOLGA2, GOLGA2P2Y, GOLGA2P3Y, GOLGA2P5, GOLGA3, GOLGA4, GOLGA5, GOLGA6A, GOLGA6B, GOLGA6C, GOLGA6D, GOLGA6L1, GOLGA6L10, GOLGA6L5P,
GOLGA6L6, GOLGA6L9, GOLGA7, GOLGA7B, GOLGA8A, GOLGA8B, GOLGA8CP, GOLGA8DP, GOLGA8EP, GOLGA8F, GOLGA8G, GOLGA8IP, GOLGB1, GOLIM4, GOLM1, GOLM2, GOLPH3, GOLPH3L, GOLT1A, GOLT1B, GON4L, GON7, GOPC, GORAB, GORASP1,
GORASP2, GOSR1, GOSR2, GOT1, GOT1L1, GOT2, GP1BA, GP1BB, GP5, GP6, GP9, GPA33, GPAA1, GPALPP1, GPAM, GPANK1, GPAT2, GPAT3, GPAT4, GPATCH1, GPATCH11, GPATCH2, GPATCH2L, GPATCH3, GPATCH4,
GPATCH8, GPBAR1, GPBP1, GPBP1L1, GPC1, GPC2, GPC3, GPC4, GPC5, GPC6, GPCPD1, GPD1, GPD1L, GPD2, GPER1, GPHA2, GPHB5, GPHN, GPHRA, GPHRB, GPI, GPIHBP1, GPKOW, GPLD1, GPM6A,
GPM6B, GPN1, GPN2, GPN3, GPNMB, GPR101, GPR107, GPR108, GPR119, GPR12, GPR132, GPR135, GPR137, GPR137B, GPR137C, GPR139, GPR141, GPR142, GPR143, GPR146, GPR148, GPR149, GPR15, GPR150, GPR151,
GPR152, GPR153, GPR155, GPR156, GPR157, GPR158, GPR15LG, GPR160, GPR161, GPR162, GPR17, GPR171, GPR173, GPR174, GPR176, GPR179, GPR18, GPR180, GPR183, GPR19, GPR20, GPR21, GPR22, GPR25, GPR26,
GPR27, GPR3, GPR31, GPR32, GPR33, GPR34, GPR35, GPR37, GPR37L1, GPR39, GPR4, GPR45, GPR50, GPR52, GPR55, GPR6, GPR61, GPR62, GPR63, GPR65, GPR68, GPR75, GPR75-ASB3, GPR78, GPR82,
GPR83, GPR84, GPR85, GPR87, GPR88, GPRASP1, GPRASP2, GPRASP3, GPRC5A, GPRC5B, GPRC5C, GPRC5D, GPRC6A, GPRIN1, GPRIN2, GPRIN3, GPS1, GPS2, GPSM1, GPSM2, GPSM3, GPT, GPT2, GPX1, GPX2,
GPX3, GPX4, GPX5, GPX6, GPX7, GPX8, GRAMD1A, GRAMD1B, GRAMD1C, GRAMD2A, GRAMD2B, GRAMD4, GRAP, GRAP2, GRAPL, GRB10, GRB14, GRB2, GRB7, GREB1, GREB1L, GREM1, GREM2, GREP1, GRHL1,
GRHL2, GRHL3, GRHPR, GRIA1, GRIA2, GRIA3, GRIA4, GRID1, GRID2, GRID2IP, GRIFIN, GRIK1, GRIK1-AS1, GRIK2, GRIK3, GRIK4, GRIK5, GRIN1, GRIN2A, GRIN2B, GRIN2C, GRIN2D, GRIN3A, GRIN3B, GRINA,
GRIP1, GRIP2, GRIPAP1, GRK1, GRK2, GRK3, GRK4, GRK5, GRK6, GRM1, GRM2, GRM3, GRM4, GRM5, GRM6, GRM7, GRM8, GRN, GRPEL1, GRPEL2, GRPR, GRSF1, GRTP1, GRWD1, GRXCR1,
GSAP, GSC, GSDMB, GSDMC, GSDMD, GSDME, GSE1, GSG1, GSG1L, GSK3A, GSK3B, GSKIP, GSN, GSPT1, GSPT2, GSR, GSS, GSTA1, GSTA2, GSTA3, GSTA4, GSTA5, GSTA7P, GSTCD, GSTK1,
GSTM1, GSTM2, GSTM3, GSTM4, GSTM5, GSTO1, GSTO2, GSTP1, GSTT1, GSTT2, GSTT2B, GSTT4, GSTTP2, GSTZ1, GSX1, GSX2, GTF2A1, GTF2A1L, GTF2A2, GTF2B, GTF2E1, GTF2E2, GTF2F1, GTF2F2, GTF2H1,
GTF2H2, GTF2H2B, GTF2H2C, GTF2H2C_2, GTF2H3, GTF2H4, GTF2H5, GTF2I, GTF2IP1, GTF2IRD1, GTF2IRD2, GTF2IRD2B, GTF3A, GTF3C1, GTF3C2, GTF3C3, GTF3C4, GTF3C5, GTF3C6, GTPBP1, GTPBP10, GTPBP2, GTPBP3, GTPBP4, GTPBP6,
GTPBP8, GTSE1, GTSE1-DT, GTSF1, GTSF1L, GUCA1A, GUCA1C, GUCA2A, GUCA2B, GUCD1, GUCY1A1, GUCY1A2, GUCY1B1, GUCY1B2, GUCY2C, GUCY2D, GUCY2EP, GUCY2GP, GUF1, GUK1, GULOP, GULP1, GUSB, GUSBP1, GUSBP11,
GUSBP2, GUSBP3, GUSBP4, GUSBP5, GUSBP9, GXYLT1, GXYLT2, GYG1, GYG2, GYG2P1, GYPA, GYPB, GYPC, GYPE, GYS1, GYS2, GZF1, GZMA, GZMB, GZMK, GZMM, H1-0, H1-1, H1-10, H1-10-AS1,
H1-2, H1-3, H1-4, H1-5, H1-6, H1-7, H1-9P, H19, H2AB1, H2AB2, H2AB3, H2AC1, H2AC11, H2AC12, H2AC13, H2AC14, H2AC15, H2AC16, H2AC17, H2AC18, H2AC19, H2AC20, H2AC21, H2AC25, H2AC2P,
H2AC4, H2AC6, H2AC7, H2AC8, H2AJ, H2AP, H2AX, H2AZ1, H2AZ2, H2BC1, H2BC10, H2BC11, H2BC12, H2BC13, H2BC14, H2BC15, H2BC17, H2BC18, H2BC20P, H2BC21, H2BC26, H2BC27P, H2BC3, H2BC4, H2BC5,
H2BC6, H2BC7, H2BC8, H2BC9, H2BP1, H2BP2, H2BW1, H2BW2, H2BW4P, H3-3A, H3-3B, H3-4, H3-5, H3C1, H3C10, H3C11, H3C12, H3C13, H3C14, H3C15, H3C2, H3C3, H3C4, H3C6, H3C7,
H3C8, H3P6, H4C1, H4C11, H4C12, H4C13, H4C14, H4C15, H4C16, H4C2, H4C3, H4C4, H4C5, H4C6, H4C7, H4C8, H4C9, H6PD, HAAO, HABP2, HABP4, HACD1, HACD2, HACD3, HACD4,
HACE1, HACL1, HACL2, HADH, HADHA, HADHB, HAGH, HAGHL, HAL, HAMP, HAND1, HAND2, HAND2-AS1, HAO1, HAO2, HAP1, HAPLN1, HAPLN3, HAPLN4, HAPSTR1, HAR1A, HAR1B, HARBI1, HARS1, HARS2,
HAS1, HAS2, HAS2-AS1, HAS3, HASPIN, HAT1, HAUS1, HAUS2, HAUS3, HAUS4, HAUS5, HAUS6, HAUS7, HAUS8, HAVCR1, HAVCR2, HAX1, HBA1, HBA2, HBB, HBBP1, HBD, HBE1, HBEGF, HBG1,
HBG2, HBM, HBP1, HBQ1, HBS1L, HBZ, HCAR1, HCAR2, HCAR3, HCCAT5, HCCS, HCFC1, HCFC1R1, HCFC2, HCG11, HCG18, HCG25, HCG26, HCG4, HCK, HCLS1, HCN1, HCN2, HCN3, HCN4,
HCRT, HCRTR1, HCRTR2, HCST, HDAC1, HDAC10, HDAC11, HDAC2, HDAC3, HDAC4, HDAC5, HDAC6, HDAC7, HDAC8, HDAC9, HDC, HDDC2, HDDC3, HDGF, HDGFL1, HDGFL2, HDGFL3, HDHD2, HDHD3, HDHD5,
HDHD5-AS1, HDIP1, HDLBP, HDX, HEATR1, HEATR3, HEATR4, HEATR5A, HEATR5B, HEATR6, HEATR9, HEBP1, HEBP2, HECA, HECTD1, HECTD2, HECTD3, HECTD4, HECW1, HECW2, HEG1, HELB, HELLS, HELQ, HELT,
HELZ, HELZ2, HEMGN, HEMK1, HENMT1, HEPACAM, HEPACAM2, HEPH, HEPHL1, HEPN1, HERC1, HERC2, HERC2P2, HERC2P3, HERC2P4, HERC2P7, HERC2P9, HERC3, HERC4, HERC5, HERC6, HERPUD1, HERPUD2, HES1, HES2,
HES3, HES4, HES5, HES6, HES7, HESX1, HEXA, HEXA-AS1, HEXB, HEXD, HEXIM1, HEXIM2, HEY1, HEY2, HEYL, HFE, HFM1, HGC6.3, HGD, HGF, HGFAC, HGH1, HGS, HGSNAT, HHAT,
HHATL, HHEX, HHIP, HHIPL1, HHIPL2, HHLA1, HHLA2, HIBADH, HIBCH, HIC1, HIC2, HID1, HIF1A, HIF1A-AS2, HIF1AN, HIF3A, HIGD1A, HIGD1B, HIGD1C, HIGD2A, HIGD2B, HIKESHI, HILPDA, HINFP, HINT1,
HINT2, HINT3, HIP1, HIP1R, HIPK1, HIPK2, HIPK3, HIPK4, HIRA, HIRIP3, HIVEP1, HIVEP2, HIVEP3, HJURP, HJV, HK1, HK2, HK3, HKDC1, HLA-A, HLA-DMA, HLA-DMB, HLA-DOA, HLA-DOB, HLA-DPB2,
HLA-DQA1, HLA-DQB1, HLA-DRA, HLA-DRB5, HLA-DRB6, HLA-E, HLA-G, HLA-H, HLA-L, HLCS, HLF, HLTF, HLX, HM13, HMBOX1, HMBS, HMCES, HMCN1, HMG20A, HMG20B, HMGA1, HMGA1P7, HMGA2, HMGB1, HMGB2,
HMGB3, HMGB3P1, HMGB4, HMGCL, HMGCLL1, HMGCR, HMGCS1, HMGCS2, HMGN1, HMGN2, HMGN2P46, HMGN3, HMGN4, HMGN5, HMGXB3, HMGXB4, HMHB1, HMMR, HMOX1, HMOX2, HMSD, HMX1, HMX2, HMX3, HNF1A,
HNF1A-AS1, HNF1B, HNF4A, HNF4G, HNMT, HNRNPA0, HNRNPA1, HNRNPA1L2, HNRNPA1P10, HNRNPA2B1, HNRNPA3, HNRNPAB, HNRNPC, HNRNPCL1, HNRNPD, HNRNPDL, HNRNPF, HNRNPH1, HNRNPH2, HNRNPH3, HNRNPK, HNRNPKP3, HNRNPL, HNRNPLL, HNRNPM,
HNRNPR, HNRNPU, HNRNPUL1, HNRNPUL2, HNRNPUL2-BSCL2, HOATZ, HOGA1, HOMER1, HOMER2, HOMER3, HOMEZ, HOOK1, HOOK2, HOOK3, HOPX, HORMAD1, HORMAD2, HOTAIR, HOTAIRM1, HOTTIP, HOXA1, HOXA10, HOXA10-HOXA9, HOXA11, HOXA11-AS,
HOXA13, HOXA2, HOXA3, HOXA4, HOXA5, HOXA6, HOXA7, HOXA9, HOXB1, HOXB13, HOXB2, HOXB3, HOXB4, HOXB5, HOXB6, HOXB7, HOXB8, HOXB9, HOXC10, HOXC11, HOXC12, HOXC13, HOXC4, HOXC5, HOXC6,
HOXC8, HOXC9, HOXD1, HOXD10, HOXD11, HOXD12, HOXD13, HOXD3, HOXD4, HOXD8, HOXD9, HP, HP1BP3, HPCA, HPCAL1, HPCAL4, HPD, HPDL, HPF1, HPGD, HPGDS, HPN, HPR, HPRT1, HPS1,
HPS3, HPS4, HPS5, HPS6, HPSE, HPSE2, HPVC1, HPX, HR, HRAS, HRC, HRCT1, HRG, HRH1, HRH2, HRH3, HRK, HRNR, HROB, HS1BP3, HS2ST1, HS3ST1, HS3ST2, HS3ST3A1, HS3ST3B1,
HS3ST4, HS3ST5, HS3ST6, HS6ST1, HS6ST2, HS6ST3, HSBP1, HSBP1L1, HSCB, HSD11B1, HSD11B1L, HSD11B2, HSD17B1, HSD17B10, HSD17B11, HSD17B12, HSD17B13, HSD17B14, HSD17B2, HSD17B3, HSD17B4, HSD17B7, HSD17B7P2, HSD17B8, HSD3B1,
HSD3B2, HSD3B7, HSD52, HSDL1, HSDL2, HSF1, HSF2, HSF2BP, HSF4, HSF5, HSFX1, HSFX2, HSFY1, HSFY2, HSH2D, HSP90AA1, HSP90AA4P, HSP90AA6P, HSP90AB1, HSP90AB3P, HSP90AB4P, HSP90B1, HSP90B3P, HSPA12A, HSPA12B,
HSPA13, HSPA14, HSPA1A, HSPA1B, HSPA1L, HSPA2, HSPA4, HSPA4L, HSPA5, HSPA6, HSPA7, HSPA8, HSPA9, HSPB1, HSPB2, HSPB2-C11orf52, HSPB3, HSPB6, HSPB7, HSPB8, HSPB9, HSPBAP1, HSPBP1, HSPD1, HSPE1,
HSPE1-MOB4, HSPG2, HSPH1, HTATIP2, HTATSF1, HTN3, HTR1A, HTR1B, HTR1D, HTR1E, HTR1F, HTR2A, HTR2B, HTR2C, HTR3A, HTR3B, HTR4, HTR5A, HTR5BP, HTR6, HTR7, HTR7P1, HTRA1, HTRA2, HTRA3,
HTRA4, HTT, HTT-AS, HULC, HUNK, HUS1, HUS1B, HUWE1, HVCN1, HYAL1, HYAL2, HYAL3, HYCC1, HYCC2, HYDIN, HYI, HYKK, HYLS1, HYMAI, HYOU1, HYPK, IAH1, IARS1, IARS2, IBA57,
IBSP, IBTK, ICA1, ICA1L, ICAM1, ICAM2, ICAM3, ICAM4, ICAM5, ICE1, ICE2, ICMT, ICOS, ICOSLG, ID1, ID2, ID2B, ID3, ID4, IDE, IDH1, IDH2, IDH3A, IDH3B, IDH3G,
IDI1, IDI2, IDI2-AS1, IDNK, IDO1, IDO2, IDS, IDUA, IER2, IER3, IER3IP1, IER5, IER5L, IFFO1, IFFO2, IFI16, IFI27, IFI27L1, IFI27L2, IFI30, IFI35, IFI44, IFI44L, IFI6, IFIH1,
IFIT1, IFIT2, IFIT3, IFIT5, IFITM1, IFITM10, IFITM2, IFITM3, IFITM5, IFNA1, IFNA13, IFNA2, IFNA22P, IFNA6, IFNA8, IFNAR1, IFNAR2, IFNE, IFNG, IFNGR1, IFNGR2, IFNK, IFNL1, IFNL2, IFNL3,
IFNLR1, IFNW1, IFRD1, IFRD2, IFT122, IFT140, IFT172, IFT20, IFT22, IFT25, IFT27, IFT38, IFT43, IFT46, IFT52, IFT57, IFT74, IFT80, IFT81, IFT88, IFTAP, IGBP1, IGBP1P1, IGDCC3, IGDCC4,
IGF1, IGF1R, IGF2, IGF2-AS, IGF2BP1, IGF2BP2, IGF2BP2-AS1, IGF2BP3, IGF2R, IGFALS, IGFBP1, IGFBP2, IGFBP3, IGFBP4, IGFBP5, IGFBP6, IGFBP7, IGFBPL1, IGFL2, IGFL3, IGFL4, IGFLR1, IGFN1, IGHMBP2, IGIP,
IGLL1, IGLL3P, IGLL5, IGLON5, IGSF1, IGSF10, IGSF11, IGSF21, IGSF22, IGSF23, IGSF3, IGSF5, IGSF6, IGSF8, IGSF9, IGSF9B, IHH, IHO1, IK, IKBIP, IKBKB, IKBKE, IKBKG, IKZF1, IKZF2,
IKZF3, IKZF4, IKZF5, IL10, IL10RA, IL10RB, IL11, IL11RA, IL12A, IL12B, IL12RB1, IL12RB2, IL13, IL13RA1, IL13RA2, IL15, IL15RA, IL17B, IL17C, IL17D, IL17F, IL17RA, IL17RB, IL17RC, IL17RD,
IL17RE, IL17REL, IL18, IL18BP, IL18R1, IL18RAP, IL19, IL1A, IL1B, IL1R1, IL1R2, IL1RAP, IL1RAPL1, IL1RAPL2, IL1RN, IL2, IL20, IL20RA, IL20RB, IL21R, IL22, IL22RA1, IL22RA2, IL23A, IL23R,
IL24, IL25, IL26, IL27, IL27RA, IL2RA, IL2RB, IL2RG, IL3, IL31, IL31RA, IL32, IL33, IL33R, IL34, IL36B, IL36R, IL36RN, IL3RA, IL4, IL40, IL4I1, IL4R, IL5, IL5RA,
IL6, IL6R, IL6ST, IL7, IL7R, IL9, IL9R, ILDR1, ILDR2, ILF2, ILF3, ILK, ILKAP, ILRUN, IMMP1L, IMMP2L, IMMT, IMP3, IMP4, IMPA1, IMPA2, IMPACT, IMPDH1, IMPDH2, IMPG1,
INA, INAFM1, INAVA, INCA1, INCENP, INE1, INE2, INF2, ING1, ING2, ING3, ING4, ING5, INGX, INHA, INHBA, INHBB, INHBC, INHBE, INIP, INKA1, INKA2, INMT, INMT-MINDY4, INO80,
INO80B, INO80B-WBP1, INO80C, INO80D, INO80E, INPP1, INPP4A, INPP4B, INPP5A, INPP5B, INPP5D, INPP5E, INPP5F, INPP5J, INPP5K, INPPL1, INSC, INSIG1, INSIG2, INSL3, INSL4, INSL6, INSM1, INSM2, INSR,
INSRR, INSYN1, INSYN2A, INSYN2B, INTS1, INTS10, INTS11, INTS12, INTS13, INTS15, INTS2, INTS3, INTS4, INTS4P1, INTS4P2, INTS5, INTS6, INTS6L, INTS7, INTS8, INTS9, INTU, INVS, IP6K1, IP6K2,
IP6K3, IPCEF1, IPMK, IPO11, IPO13, IPO4, IPO5, IPO7, IPO8, IPO9, IPPK, IQCB1, IQCC, IQCE, IQCF1, IQCF2, IQCF3, IQCF4P, IQCF6, IQCH, IQCJ, IQCJ-SCHIP1, IQCK, IQCN, IQGAP1,
IQGAP2, IQGAP3, IQSEC1, IQSEC2, IQSEC3, IQUB, IRAG2, IRAK1, IRAK1BP1, IRAK2, IRAK3, IRAK4, IREB2, IRF1, IRF2, IRF2BP1, IRF2BP2, IRF2BPL, IRF3, IRF4, IRF5, IRF6, IRF7, IRF8, IRF9,
IRGC, IRGM, IRGQ, IRS1, IRS2, IRS4, IRX1, IRX2, IRX2-DT, IRX3, IRX4, IRX5, IRX6, ISCA1, ISCA2, ISCU, ISG15, ISG20, ISG20L2, ISL1, ISL2, ISLR, ISLR2, ISM1, ISM2,
ISOC1, ISOC2, IST1, ISX, ISY1, ISY1-RAB43, ISYNA1, ITCH, ITFG1, ITFG2, ITGA1, ITGA10, ITGA11, ITGA2, ITGA2B, ITGA3, ITGA4, ITGA5, ITGA6, ITGA7, ITGA8, ITGA9, ITGAD, ITGAE, ITGAL,
ITGAM, ITGAV, ITGAX, ITGB1, ITGB1BP1, ITGB1BP2, ITGB2, ITGB3, ITGB3BP, ITGB4, ITGB5, ITGB6, ITGB7, ITGB8, ITGBL1, ITIH1, ITIH2, ITIH3, ITIH4, ITIH5, ITIH6, ITK, ITLN2, ITM2A, ITM2B,
ITM2C, ITPA, ITPK1, ITPK1-AS1, ITPKA, ITPKB, ITPKC, ITPR1, ITPR2, ITPR3, ITPRID1, ITPRIP, ITPRIPL1, ITPRIPL2, ITSN1, ITSN2, IVD, IVNS1ABP, IWS1, IYD, IZUMO1, IZUMO2, IZUMO4, JADE1, JADE2,
JADE3, JAG1, JAG2, JAGN1, JAK1, JAK2, JAK3, JAKMIP1, JAKMIP2, JAKMIP3, JAM2, JAM3, JAML, JARID2, JAZF1, JAZF1-AS1, JCAD, JCHAIN, JDP2, JHY, JKAMP, JMJD1C, JMJD4, JMJD6, JMJD7,
JMJD7-PLA2G4B, JMJD8, JMY, JOSD1, JOSD2, JPH1, JPH2, JPH3, JPH4, JPT1, JPT2, JPX, JRK, JRKL, JSRP1, JTB, JUN, JUNB, JUND, JUP, KAAG1, KALRN, KANK1, KANK2, KANK3,
KANK4, KANSL1, KANSL1L, KANSL2, KANSL3, KARS1, KASH5, KAT14, KAT2A, KAT2B, KAT5, KAT6A, KAT6B, KAT7, KAT8, KATNA1, KATNAL1, KATNAL2, KATNB1, KATNBL1, KATNIP, KAZALD1, KAZN, KBTBD11, KBTBD12,
KBTBD13, KBTBD2, KBTBD3, KBTBD4, KBTBD6, KBTBD7, KBTBD8, KC6, KCMF1, KCNA1, KCNA10, KCNA2, KCNA3, KCNA4, KCNA5, KCNA6, KCNA7, KCNAB1, KCNAB2, KCNAB3, KCNB1, KCNB2, KCNC1, KCNC2, KCNC3,
KCNC4, KCND1, KCND2, KCND3, KCNE1, KCNE2, KCNE3, KCNE4, KCNE5, KCNF1, KCNG1, KCNG2, KCNG3, KCNG4, KCNH1, KCNH2, KCNH3, KCNH4, KCNH5, KCNH6, KCNH7, KCNH8, KCNIP1, KCNIP2, KCNIP3,
KCNIP4, KCNIP4-IT1, KCNJ1, KCNJ10, KCNJ11, KCNJ12, KCNJ13, KCNJ14, KCNJ15, KCNJ16, KCNJ18, KCNJ2, KCNJ3, KCNJ4, KCNJ5, KCNJ5-AS1, KCNJ6, KCNJ8, KCNJ9, KCNK1, KCNK10, KCNK12, KCNK13, KCNK15, KCNK17,
KCNK2, KCNK3, KCNK4, KCNK5, KCNK6, KCNK7, KCNK9, KCNMA1, KCNMB1, KCNMB2, KCNMB3, KCNMB4, KCNN1, KCNN2, KCNN3, KCNN4, KCNQ1, KCNQ1DN, KCNQ1OT1, KCNQ2, KCNQ3, KCNQ4, KCNQ5, KCNRG, KCNS2,
KCNS3, KCNT1, KCNT2, KCNU1, KCNV1, KCNV2, KCP, KCTD1, KCTD10, KCTD11, KCTD12, KCTD13, KCTD14, KCTD15, KCTD16, KCTD17, KCTD18, KCTD19, KCTD2, KCTD20, KCTD21, KCTD3, KCTD4, KCTD5, KCTD6,
KCTD7, KCTD8, KCTD9, KDELR1, KDELR2, KDELR3, KDF1, KDM1A, KDM1B, KDM2A, KDM2B, KDM3A, KDM3B, KDM4A, KDM4B, KDM4C, KDM4D, KDM4E, KDM5A, KDM5B, KDM5C, KDM5D, KDM6A, KDM6B, KDM7A,
KDM8, KDR, KDSR, KEAP1, KEL, KHDC1, KHDC1L, KHDC4, KHDRBS1, KHDRBS2, KHDRBS3, KHK, KHNYN, KHSRP, KIAA0040, KIAA0232, KIAA0319, KIAA0319L, KIAA0408, KIAA0513, KIAA0586, KIAA0753, KIAA0825, KIAA0930, KIAA1143,
KIAA1191, KIAA1210, KIAA1328, KIAA1549, KIAA1549L, KIAA1586, KIAA1614, KIAA1671, KIAA1755, KIAA1958, KIAA2013, KICS2, KIDINS220, KIF11, KIF12, KIF13A, KIF13B, KIF14, KIF15, KIF16B, KIF17, KIF18A, KIF18B, KIF19, KIF1A,
KIF1B, KIF1C, KIF20A, KIF20B, KIF21A, KIF21B, KIF22, KIF23, KIF24, KIF25, KIF26A, KIF26B, KIF27, KIF2A, KIF2B, KIF2C, KIF3A, KIF3B, KIF3C, KIF4A, KIF4B, KIF5A, KIF5B, KIF5C, KIF6,
KIF7, KIF9, KIFAP3, KIFBP, KIFC1, KIFC2, KIFC3, KIN, KIR3DL1, KIR3DL3, KIR3DX1, KIRREL1, KIRREL2, KIRREL3, KIRREL3-AS3, KISS1, KISS1R, KIT, KITLG, KIZ, KL, KLB, KLC1, KLC2, KLC3,
KLC4, KLF1, KLF10, KLF11, KLF12, KLF13, KLF14, KLF15, KLF16, KLF17, KLF2, KLF3, KLF4, KLF5, KLF6, KLF7, KLF8, KLF9, KLHDC1, KLHDC10, KLHDC2, KLHDC3, KLHDC4, KLHDC7A, KLHDC7B,
KLHDC8A, KLHDC8B, KLHDC9, KLHL1, KLHL10, KLHL11, KLHL12, KLHL13, KLHL14, KLHL15, KLHL17, KLHL18, KLHL2, KLHL20, KLHL21, KLHL22, KLHL23, KLHL24, KLHL25, KLHL26, KLHL27, KLHL28, KLHL29, KLHL3, KLHL30,
KLHL31, KLHL32, KLHL33, KLHL34, KLHL35, KLHL36, KLHL38, KLHL4, KLHL40, KLHL41, KLHL42, KLHL5, KLHL6, KLHL7, KLHL8, KLHL9, KLK1, KLK10, KLK11, KLK12, KLK13, KLK14, KLK4, KLK5, KLK6,
KLK7, KLK8, KLKB1, KLKP1, KLLN, KLRA1P, KLRB1, KLRC1, KLRC2, KLRC3, KLRC4, KLRC4-KLRK1, KLRF2, KLRG1, KLRG2, KLRK1, KMO, KMT2A, KMT2B, KMT2C, KMT2D, KMT2E, KNCN, KNDC1, KNG1,
KNL1, KNOP1, KNSTRN, KNTC1, KPLCE, KPNA1, KPNA2, KPNA3, KPNA4, KPNA5, KPNA6, KPNA7, KPNB1, KPTN, KRABD2, KRABD3, KRABD4, KRAS, KRCC1, KREMEN1, KREMEN2, KRI1, KRIT1, KRR1, KRT10,
KRT12, KRT13, KRT14, KRT15, KRT16, KRT16P2, KRT16P3, KRT17, KRT18, KRT18P55, KRT19, KRT19P2, KRT20, KRT222, KRT23, KRT24, KRT25, KRT26, KRT27, KRT28, KRT3, KRT32, KRT33A, KRT33B, KRT34,
KRT36, KRT37, KRT38, KRT40, KRT5, KRT6A, KRT6B, KRT6C, KRT7, KRT75, KRT76, KRT77, KRT78, KRT79, KRT8, KRT80, KRT81, KRT82, KRT83, KRT85, KRT8P41, KRTAP1-1, KRTAP1-3, KRTAP1-5, KRTAP10-1,
KRTAP10-10, KRTAP10-11, KRTAP10-12, KRTAP10-2, KRTAP10-3, KRTAP10-4, KRTAP10-5, KRTAP10-6, KRTAP10-7, KRTAP10-8, KRTAP10-9, KRTAP11-1, KRTAP12-1, KRTAP12-2, KRTAP12-3, KRTAP12-4, KRTAP13-2, KRTAP13-3, KRTAP13-4, KRTAP15-1, KRTAP16-1, KRTAP17-1, KRTAP19-1, KRTAP19-2, KRTAP19-3,
KRTAP19-4, KRTAP19-5, KRTAP19-6, KRTAP19-7, KRTAP19-8, KRTAP2-1, KRTAP2-2, KRTAP2-4, KRTAP20-1, KRTAP20-2, KRTAP22-1, KRTAP23-1, KRTAP26-1, KRTAP27-1, KRTAP3-1, KRTAP3-2, KRTAP3-3, KRTAP4-1, KRTAP4-11, KRTAP4-12, KRTAP4-3, KRTAP4-4, KRTAP4-5, KRTAP4-6, KRTAP4-7,
KRTAP4-8, KRTAP4-9, KRTAP5-1, KRTAP5-10, KRTAP5-2, KRTAP5-4, KRTAP5-5, KRTAP5-7, KRTAP5-8, KRTAP5-9, KRTAP6-1, KRTAP6-2, KRTAP6-3, KRTAP7-1, KRTAP8-1, KRTAP9-1, KRTAP9-2, KRTAP9-3, KRTAP9-4, KRTAP9-9, KRTCAP2, KRTCAP3, KRTDAP, KSR1, KSR2,
KTI12, KTN1, KTN1-AS1, KXD1, KY, KYAT1, KYAT3, KYNU, L1CAM, L1TD1, L2HGDH, L3HYPDH, L3MBTL1, L3MBTL2, L3MBTL3, L3MBTL4, LACC1, LACTB, LACTB2, LAD1, LAG3, LAGE3, LAIR1, LALBA, LAMA1,
LAMA2, LAMA3, LAMA4, LAMA5, LAMB1, LAMB2, LAMB2P1, LAMB3, LAMC1, LAMC2, LAMC3, LAMP1, LAMP2, LAMP3, LAMP5, LAMTOR1, LAMTOR2, LAMTOR3, LAMTOR4, LAMTOR5, LANCL1, LANCL2, LANCL3, LAP3, LAPTM4A,
LAPTM4B, LAPTM5, LARGE1, LARGE2, LARP1, LARP1B, LARP4, LARP4B, LARP6, LARP7, LARS1, LARS2, LAS1L, LASP1, LAT, LAT2, LATS1, LATS2, LAX1, LAYN, LBH, LBP, LBR, LBX1, LBX2,
LCA5, LCA5L, LCAT, LCE1A, LCE1B, LCE1C, LCE1D, LCE1E, LCE2A, LCE2B, LCE2C, LCE3D, LCE3E, LCE4A, LCK, LCLAT1, LCMT1, LCMT2, LCN1, LCN10, LCN12, LCN15, LCN2, LCN6, LCN8,
LCN9, LCNL1, LCOR, LCORL, LCP1, LCP2, LCT, LCTL, LDAH, LDB1, LDB2, LDB3, LDHA, LDHAL6A, LDHAL6B, LDHB, LDHC, LDHD, LDLR, LDLRAD1, LDLRAD2, LDLRAD3, LDLRAD4, LDLRAP1, LDOC1,
LEAP2, LEF1, LEFTY1, LEFTY2, LEKR1, LEMD1, LEMD2, LEMD3, LENEP, LENG1, LENG8, LENG9, LEO1, LEPR, LEPROT, LEPROTL1, LETM1, LETM2, LETMD1, LFNG, LGALS1, LGALS12, LGALS13, LGALS14, LGALS16,
LGALS17A, LGALS2, LGALS3, LGALS3BP, LGALS4, LGALS7, LGALS7B, LGALS8, LGALS8-AS1, LGALS9, LGALS9B, LGALS9C, LGALSL, LGI1, LGI2, LGI3, LGI4, LGMN, LGR4, LGR5, LGR6, LHB, LHCGR, LHFPL1, LHFPL2,
LHFPL3, LHFPL4, LHFPL5, LHFPL6, LHPP, LHX1, LHX2, LHX3, LHX4, LHX5, LHX6, LHX8, LHX9, LIAS, LIAT1, LIF, LIFR, LIG1, LIG3, LIG4, LILRA1, LILRA2, LILRA3, LILRA4, LILRA5

Set: POLR2A
polymerase (RNA) II (DNA directed) polypeptide A, 220kDa. This gene encodes the largest subunit of RNA polymerase II, the polymerase responsible for synthesizing messenger RNA in eukaryotes. The product of this gene contains a carboxy terminal domain composed of heptapeptide repeats that are essential for polymerase activity. These repeats contain serine and threonine residues that are phosphorylated in actively transcribing RNA polymerase. In addition, this subunit, in combination with several other polymerase subunits, forms the DNA binding domain of the polymerase, a groove in which the DNA template is transcribed into RNA. [provided by RefSeq, Jul 2008] (NCBI Entrez Gene Database, 5430)
Link: http://www.ncbi.nlm.nih.gov/gene/5430
